Cryptococcus neoformans H99: curated Gene Ontology annotations
Source: UniProt-GOA
Evidence codes: EXP inferred from experiment; HDA high-throughput direct assay; IC inferred by curator; IDA direct assay; IGI genetic interaction; IMP mutant phenotype; IPI physical interaction; ISO sequence orthology; ISS sequence or structural similarity; NAS non-traceable author statement; TAS traceable author statement

'de novo' IMP biosynthetic process (biological process, GO:0006189)
- ADE57 (Bifunctional purine biosynthetic protein ADE5,7): involved in, IDA PMID:34416230; involved in, IMP PMID:34416230
- ADE16 (Bifunctional purine biosynthesis protein ADE16): involved in, IDA PMID:36063996

'de novo' L-methionine biosynthetic process (biological process, GO:0071266)
- HOM3 (Aspartokinase): involved in, IMP PMID:18757810
- MET2 (Homoserine O-acetyltransferase): involved in, IDA PMID:17353245

D-amino acid catabolic process (biological process, GO:0019478)
- DAO1 (D-aspartate oxidase): involved in, ISS

DNA methylation-dependent constitutive heterochromatin formation (biological process, GO:0006346)
- DMT5 (DNA (cytosine-5-)-methyltransferase DMT5): involved in, IMP PMID:24630728

GMP biosynthetic process (biological process, GO:0006177)
- GUA1 (GMP synthase [glutamine-hydrolyzing]): involved in, IDA PMID:28062578

L-homoserine biosynthetic process (biological process, GO:0009090)
- HOM3: involved in, IMP PMID:18757810

L-threonine biosynthetic process (biological process, GO:0009088)
- THR4 (Threonine synthase): involved in, IGI with UniProtKB:P16120 PMID:18757810
- HOM3: involved in, IMP PMID:18757810
- THR1 (Homoserine kinase): involved in, IMP PMID:18757810

UDP-galactose transmembrane import into Golgi lumen (biological process, GO:0097624)
- CNAG_05139 (Solute carrier family 35 (UDP-sugar transporter), member A1/2/3): involved in, ISO

biological process involved in interaction with host (biological process, GO:0051701)
- YOR1 (ATP-dependent permease YOR1): involved in, IMP PMID:36247839

calcineurin-mediated signaling (biological process, GO:0097720)
- CRZ1 (Transcriptional regulator CRZ1): involved in, IMP PMID:28376087

calcium ion import across plasma membrane (biological process, GO:0098703)
- MID1 (Stretch-activated cation channel MID1): involved in, IDA PMID:20123986
- CCH1 (Calcium-channel protein CCH1): involved in, IDA PMID:20123986

calcium ion import into vacuole (biological process, GO:0140146)
- VCX1 (Vacuolar calcium ion transporter): involved in, IMP PMID:20889719
- PMC1 (Calcium-transporting ATPase 2): involved in, IGI with UniProtKB:J9VDQ4 PMID:23895559

cell wall biogenesis (biological process, GO:0042546)
- FKS1 (1,3-beta-glucan synthase component FKS1): involved in, IDA PMID:35506343

cellular heat acclimation (biological process, GO:0070370)
- HSF1 (Heat shock transcription factor): involved in, IMP PMID:27866167

chitin biosynthetic process (biological process, GO:0006031)
- CHS6 (Chitin synthase 6): involved in, ISS PMID:16278457
- CHS3 (Chitin synthase 3): involved in, IMP PMID:16278457
- CHS1 (Chitin synthase 1): involved in, ISS PMID:16278457
- CHS4 (Chitin synthase 4): involved in, IMP PMID:16278457
- CHS2 (Chitin synthase 2): involved in, ISS PMID:16278457
- CSR2 (Chitin synthase regulator 2): involved in, IMP PMID:16278457
- CHS7 (Chitin synthase 7): involved in, ISS PMID:16278457
- CHS8 (Chitin synthase 8): involved in, ISS PMID:16278457
- CHS5 (Chitin synthase 5): involved in, IMP PMID:16278457

chitin catabolic process (biological process, GO:0006032)
- CDA1 (Chitin deacetylase 1): involved in, IGI with UniProtKB:P82476 PMID:17400891
- CDA3 (Chitin deacetylase 3): involved in, IGI with UniProtKB:J9VND2 PMID:17400891
- CDA2 (Chitin deacetylase 2): involved in, IGI with UniProtKB:P82476 PMID:17400891

cytoplasmic translational initiation (biological process, GO:0002183)
- CNAG_01018 (Eukaryotic translation initiation factor 2 subunit gamma): involved in, ISS PMID:31836389

detoxification (biological process, GO:0098754)
- DAO3 (D-amino-acid oxidase 3): involved in, IMP PMID:26132227

diacylglycerol biosynthetic process (biological process, GO:0006651)
- CNAG_04453 (Phosphatidic acid phosphatase type 2/haloperoxidase domain-containing protein): involved in, IMP PMID:15014071

effector-mediated perturbation of host innate immune response by symbiont (biological process, GO:0140404)
- CPL1 (Protein CPL1): involved in, IMP PMID:35896747

endoplasmic reticulum organization (biological process, GO:0007029)
- CNAG_05314 (Arf-GAP domain-containing protein): involved in, IMP PMID:22412978
- CNAG_05050 (Arf-GAP domain-containing protein): involved in, IMP PMID:22412978
- SEY1 (GB1/RHD3-type G domain-containing protein): involved in, IMP PMID:22412978

endoplasmic reticulum tubular network organization (biological process, GO:0071786)
- SEY1: involved in, IMP PMID:22731401
- CNAG_06646 (Protein YOP1): involved in, IMP PMID:22731401

establishment of protein localization to plasma membrane (biological process, GO:0061951)
- PFA4 (Palmitoyltransferase PFA4): involved in, IMP PMID:25970403

fungal-type cell wall biogenesis (biological process, GO:0009272)
- CDA1: involved in, IGI with UniProtKB:J9VND2 PMID:21784998; involved in, IGI with UniProtKB:P82476 PMID:17400891
- CDA3: involved in, IGI with UniProtKB:J9VND2 PMID:21784998; involved in, IGI with UniProtKB:J9VND2 PMID:17400891
- CDA2: involved in, IGI with UniProtKB:P82476 PMID:21784998; involved in, IGI with UniProtKB:P82476 PMID:17400891

fungal-type cell wall organization (biological process, GO:0031505)
- GOE1 (Glucan organizing enzyme 1): involved in, IMP PMID:38743622

glucosylceramide catabolic process (biological process, GO:0006680)
- EGC1 (Glucosylceramidase): involved in, IDA PMID:22072709

glycogen biosynthetic process (biological process, GO:0005978)
- GLG1 (Glycogenin): involved in, IMP PMID:38743622
- GLC3 (1,4-alpha-glucan-branching enzyme): involved in, IMP PMID:38743622
- GOE1: involved in, IMP PMID:38743622
- GSY1 (Glycogen [starch] synthase): involved in, IMP PMID:38743622

inositol biosynthetic process (biological process, GO:0006021)
- INO1 (Inositol-3-phosphate synthase): involved in, IMP PMID:21398509

inositol phosphoceramide metabolic process (biological process, GO:0006673)
- CNAG_04453: involved in, IMP PMID:15014071

intracellular signal transduction (biological process, GO:0035556)
- CNA1 (Serine/threonine-protein phosphatase 2B catalytic subunit A1): involved in, IMP PMID:23251520

iron-sulfur cluster assembly (biological process, GO:0016226)
- ATM1 (Iron-sulfur clusters transporter ATM1, mitochondrial): involved in, IGI with SGD:S000004916 PMID:29089435; involved in, IMP PMID:29420779

iron-sulfur cluster export from the mitochondrion (biological process, GO:0140466)
- ATM1: involved in, IGI with SGD:S000004916 PMID:29089435; involved in, IMP PMID:29420779

metabolic compound salvage (biological process, GO:0043094)
- EGC1: involved in, IMP PMID:22072709

mitochondrial electron transport, ubiquinol to cytochrome c (biological process, GO:0006122)
- QCR2 (Cytochrome b-c1 complex subunit 2, mitochondrial): involved in, IPI with UniProtKB:J9VP29 PMID:32518190
- MRJ1 (Mitochondrial respiration co-chaperone MRJ1): involved in, IMP PMID:32518190

myo-inositol import across plasma membrane (biological process, GO:1904679)
- ITR3C (Myo-inositol transporter 3C): involved in, IGI with UniProtKB:P30605 PMID:21398509; involved in, IGI with UniProtKB:P30605 PMID:20689743
- ITR3A (Myo-inositol transporter 3A): involved in, IGI with UniProtKB:P30605 PMID:20689743
- ITR1A (Myo-inositol transporter 1A): involved in, IGI with UniProtKB:P30605 PMID:21398509; involved in, IGI with UniProtKB:P30605 PMID:20689743
- ITR3B (Myo-inositol transporter 3B): involved in, IGI with UniProtKB:P30605 PMID:20689743

nuclear-transcribed mRNA poly(A) tail shortening (biological process, GO:0000289)
- VTS1 (RNA-binding protein VTS1): involved in, ISO

phospholipase C/protein kinase C signal transduction (biological process, GO:0141212)
- CNAG_04453: involved in, IDA PMID:15014071
- CNAG_01845 (protein kinase C): involved in, IMP PMID:15014071

positive regulation of calcineurin-mediated signaling (biological process, GO:0106058)
- CNAG_01557 (EF-hand domain-containing protein): involved in, IDA PMID:24520056

positive regulation of cell integrity MAPK cascade (biological process, GO:1903139)
- PDK1 (Serine/threonine-protein kinase PDK1): involved in, IMP PMID:23087368

positive regulation of endoplasmic reticulum unfolded protein response (biological process, GO:1900103)
- CNAG_02810 (PUM-HD domain-containing protein): involved in, IPI with UniProtKB:J9W071 PMID:25681267

positive regulation of melanin biosynthetic process (biological process, GO:0048023)
- CNAG_04453: involved in, IMP PMID:15014071
- CNAG_01845: involved in, IMP PMID:15014071

positive regulation of protein localization to nucleus (biological process, GO:1900182)
- CNA1: involved in, IMP PMID:27611567

positive regulation of transcription by RNA polymerase II (biological process, GO:0045944)
- CRZ1: involved in, IMP PMID:28376087

positive regulation of transepithelial migration of symbiont in host (biological process, GO:0140471)
- CRZ1: involved in, IMP PMID:29113016

protein localization to plasma membrane (biological process, GO:0072659)
- TEF3 (Elongation factor 3): involved in, IPI with UniProtKB:J9VTB0 PMID:18503003

regulation of fungal-type cell wall organization (biological process, GO:0060237)
- CRZ1: involved in, IMP PMID:23251520

regulation of removal of superoxide radicals (biological process, GO:2000121)
- CUF1 (Copper-dependent transcription factor 1): involved in, IDA PMID:33567338

regulation of sphingolipid biosynthetic process (biological process, GO:0090153)
- YPK1 (Serine/threonine-protein kinase YPK1): involved in, IMP PMID:22339665
- CNAG_04693 (Uncharacterized protein): involved in, IGI with UniProtKB:J9W0G9 PMID:22339665
- PDK1: involved in, IMP PMID:22339665

regulation of toll-like receptor 4 signaling pathway (biological process, GO:0034143)
- CPL1: involved in, IMP PMID:35896747

regulation of transcription by RNA polymerase II (biological process, GO:0006357)
- SSA1 (Transcriptional coregulator SSA1): involved in, IC

regulation of transcriptional start site selection at RNA polymerase II promoter (biological process, GO:0001178)
- TUR1 (Transcription factor TUR1): involved in, IMP PMID:39052688

removal of superoxide radicals (biological process, GO:0019430)
- SOD2 (Superoxide dismutase [Mn], mitochondrial): involved in, IMP PMID:33567338; involved in, IMP PMID:15643059; involved in, IMP PMID:16524904
- SOD1 (Superoxide dismutase [Cu-Zn]): involved in, IMP PMID:16524904; involved in, IMP PMID:12496163

symbiont defense to host-produced reactive oxygen species (biological process, GO:0052164)
- SOD2: involved in, IMP (happens during cellular response to copper ion starvation) PMID:33567338
- SOD1: involved in, IMP PMID:12496163

symbiont-mediated evasion of host immune response (biological process, GO:0042783)
- CDA1: involved in, IMP PMID:30459196

symbiont-mediated migration across host transepithelium (biological process, GO:0035756)
- ITR3C: involved in, IGI with UniProtKB:J9VTS6 PMID:23592982
- ITR1A: involved in, IGI with UniProtKB:J9VX18 PMID:23592982

1,3-beta-D-glucan synthase activity (molecular function, GO:0003843)
- FKS1: enables, EXP PMID:15980360

1,4-alpha-glucan branching enzyme activity (molecular function, GO:0003844)
- GLC3: enables, ISS

ABC-type azole transporter activity (molecular function, GO:0140394)
- MDR1 (ABC multidrug transporter MDR1): enables, EXP PMID:25630649
- AFR2 (ABC multidrug transporter AFR2): enables, EXP PMID:25630649
- AFR1 (ABC multidrug transporter AFR1): enables, EXP PMID:25630649

ATP hydrolysis activity (molecular function, GO:0016887)
- TEF3: enables, ISS
- CNAG_00483 (Actin): enables, ISS
- DMT5: enables, IDA PMID:31955845

ATP-dependent DNA (cytosine-5-)-methyltransferase activity (molecular function, GO:0120328)
- DMT5: enables, IDA PMID:32437639; enables, IDA PMID:31955845

D-amino-acid oxidase activity (molecular function, GO:0003884)
- DAO3: enables, ISS

D-aspartate oxidase activity (molecular function, GO:0008445)
- DAO1: enables, ISS

DNA (cytosine-5-)-methyltransferase activity (molecular function, GO:0003886)
- DMT5: enables, IMP PMID:24630728

DNA-binding transcription activator activity, RNA polymerase II-specific (molecular function, GO:0001228)
- CUF1: enables, IDA (has input UniProtKB:J9VWW9) PMID:33567338; enables, IDA (has input UniProtKB:J9VWU3) PMID:29089435
- CRZ1: enables, IMP PMID:28376087

DNA-binding transcription factor activity (molecular function, GO:0003700)
- TUR1: enables, IMP PMID:39052688
- HSF1: enables, IMP (part of cellular heat acclimation) PMID:27866167; enables, ISS

GMP synthase (glutamine-hydrolyzing) activity (molecular function, GO:0003922)
- GUA1: enables, IDA PMID:28062578

GTPase activity (molecular function, GO:0003924)
- CNAG_01018: enables, ISS

IMP cyclohydrolase activity (molecular function, GO:0003937)
- ADE16: enables, IDA PMID:36063996

P-type calcium transporter activity (molecular function, GO:0005388)
- PMC1: enables, IGI with UniProtKB:J9VDQ4 PMID:23895559

RNA polymerase II cis-regulatory region sequence-specific DNA binding (molecular function, GO:0000978)
- CUF1: enables, IC PMID:29089435
- CRZ1: enables, IDA (occurs at SO:0001865) PMID:28376087

UDP-galactose transmembrane transporter activity (molecular function, GO:0005459)
- CNAG_05139: enables, ISO

alpha-1,3-glucan synthase activity (molecular function, GO:0047657)
- FKS1: enables, IDA PMID:15980360

alpha-1,4-glucan glucosyltransferase (UDP-glucose donor) activity (molecular function, GO:0004373)
- GSY1: enables, ISS

aspartate kinase activity (molecular function, GO:0004072)
- HOM3: enables, ISS

calcium ion binding (molecular function, GO:0005509)
- CNAG_00888 (Calcineurin subunit B): enables, IDA PMID:31537789

calcium,diacylglycerol-dependent serine/threonine kinase activity (molecular function, GO:0004698)
- CNAG_01845: enables, IDA (has input UniProtKB:J9W1R7) PMID:15014071; enables, IMP PMID:15946943

calcium:proton antiporter activity (molecular function, GO:0015369)
- VCX1: enables, IC PMID:20889719

calmodulin-dependent protein phosphatase activity (molecular function, GO:0033192)
- CNA1: enables, IDA (has input UniProtKB:J9VE33; part of positive regulation of protein localization to nucleus) PMID:27611567; enables, IDA (has input UniProtKB:J9VND4) PMID:27611567

ceramide glucosyltransferase activity (molecular function, GO:0008120)
- GCS1 (Ceramide glucosyltransferase): enables, EXP PMID:16741577

chitin deacetylase activity (molecular function, GO:0004099)
- CDA1: enables, IGI with UniProtKB:J9VND2 PMID:17400891; enables, ISS
- CDA3: enables, IGI with UniProtKB:J9VND2 PMID:17400891; enables, ISS
- CDA2: enables, IGI with UniProtKB:P82476 PMID:17400891; enables, IMP PMID:22354955
- CNAG_06291 (NodB homology domain-containing protein): NOT enables, IGI with UniProtKB:J9VND2 PMID:17400891

chitin synthase activity (molecular function, GO:0004100)
- CHS6: enables, ISS PMID:16278457
- CHS3: enables, ISS; enables, IMP PMID:16278457
- CHS1: enables, ISS PMID:16278457
- CHS4: enables, IMP PMID:16278457; enables, ISS
- CHS2: enables, ISS PMID:16278457
- CHS7: enables, ISS PMID:16278457
- CHS8: enables, ISS; enables, ISS PMID:16278457
- CHS5: enables, IMP PMID:16278457; enables, ISS

chromatin binding (molecular function, GO:0003682)
- DMT5: enables, IDA PMID:31955845

cytochrome-c peroxidase activity (molecular function, GO:0004130)
- CCP1 (Cytochrome c peroxidase, mitochondrial): enables, ISS

diacylglycerol binding (molecular function, GO:0019992)
- CNAG_01845: enables, IDA PMID:15014071

enzyme activator activity (molecular function, GO:0008047)
- CSR2: enables, IMP (has input UniProtKB:J9VXM5) PMID:16278457

ferric iron binding (molecular function, GO:0008199)
- CNA1: enables, IDA PMID:31537789

glucosylceramidase activity (molecular function, GO:0004348)
- EGC1: enables, IDA PMID:22072709

glycogenin glucosyltransferase activity (molecular function, GO:0008466)
- GLG1: enables, IGI with UniProtKB:P36143 PMID:38743622

hemi-methylated DNA-binding (molecular function, GO:0044729)
- UHF1 (UHRF1-like protein): enables, IDA PMID:31955845

high voltage-gated calcium channel activity (molecular function, GO:0008331)
- CCH1: enables, IDA PMID:20123986

homoserine O-acetyltransferase activity (molecular function, GO:0004414)
- MET2: enables, IDA PMID:17353245

homoserine kinase activity (molecular function, GO:0004413)
- THR1: enables, IGI with UniProtKB:P17423 PMID:18757810; enables, ISS

hydroquinone:oxygen oxidoreductase activity (molecular function, GO:0052716)
- LAC1 (Laccase-1): enables, EXP PMID:12581355
- LAC2 (Laccase-2): enables, ISS

inositol phosphoceramide synthase activity (molecular function, GO:0045140)
- CNAG_04453: enables, IMP PMID:15014071

inositol-3-phosphate synthase activity (molecular function, GO:0004512)
- INO1: enables, IMP PMID:21398509

mRNA 3'-UTR binding (molecular function, GO:0003730)
- CNAG_02810: enables, IDA (has input UniProtKB:J9W071) PMID:25681267

mRNA 5'-UTR binding (molecular function, GO:0048027)
- CNAG_02810: enables, IDA (has input UniProtKB:J9W071) PMID:25681267

malate dehydrogenase (decarboxylating) (NAD+) activity (molecular function, GO:0004471)
- MAE102 (NAD-dependent malic enzyme, mitochondrial): enables, ISS

methionyl-initiator methionine tRNA binding (molecular function, GO:1990856)
- CNAG_01018: enables, ISS

myo-inositol transmembrane transporter activity (molecular function, GO:0005365)
- ITR3A: enables, IGI with UniProtKB:P30605 PMID:20689743
- ITR3B: enables, IGI with UniProtKB:P30605 PMID:20689743

myo-inositol:proton symporter activity (molecular function, GO:0005366)
- ITR3C: enables, IGI with UniProtKB:P30605 PMID:21398509; enables, IGI with UniProtKB:P30605 PMID:20689743
- ITR3 (Myo-inositol transporter 3): enables, ISS
- ITR1 (Myo-inositol transporter 1): enables, ISS
- ITR2 (Myo-inositol transporter 2): enables, ISS
- ITR1A: enables, IGI with UniProtKB:P30605 PMID:21398509; enables, IGI with UniProtKB:P30605 PMID:20689743

oxaloacetate decarboxylase activity (molecular function, GO:0008948)
- MAE102: enables, ISS

palmitoyltransferase activity (molecular function, GO:0016409)
- PFA4: enables, IMP (has input UniProtKB:J9VXM5; part of establishment of protein localization to plasma membrane; has input UniProtKB:O13356; part of establishment of protein localization to plasma membrane) PMID:25970403

phosphatidylcholine lysophospholipase A1 activity (molecular function, GO:0004622)
- PLB1 (Phospholipase B): enables, EXP PMID:10749672

phosphoribosylamine-glycine ligase activity (molecular function, GO:0004637)
- ADE57: enables, IDA PMID:34416230

phosphoribosylaminoimidazolecarboxamide formyltransferase activity (molecular function, GO:0004643)
- ADE16: enables, IDA PMID:36063996

phosphoribosylformylglycinamidine cyclo-ligase activity (molecular function, GO:0004641)
- ADE57: enables, ISS

protein binding (molecular function, GO:0005515)
- MID1: enables, IPI with UniProtKB:Q6URB0 PMID:26385891
- CCH1: enables, IPI with UniProtKB:J9VQZ9 PMID:18503003
- TEF3: enables, IPI with UniProtKB:J9VTB0 PMID:18503003
- CNAG_05013 (RRM domain-containing protein): enables, IPI with UniProtKB:J9VTE6 PMID:23415457; enables, IPI with UniProtKB:J9VW13 PMID:23415457
- CNAG_03466 (RNA-dependent RNA polymerase): enables, IPI with UniProtKB:J9VJ75 PMID:23415457; enables, IPI with UniProtKB:J9VQ28 PMID:23415457
- CNAG_00888: enables, IPI with UniProtKB:O94746 PMID:31537789
- CNA1: enables, IPI with UniProtKB:J9VE33 PMID:23251520; enables, IPI with UniProtKB:O94746 PMID:31537789
- CCP1: enables, IPI with UniProtKB:J9VIL4 PMID:26385891
- CNAG_01423 (Gfd2/YDR514C-like C-terminal domain-containing protein): enables, IPI with UniProtKB:J9VTE6 PMID:23415457; enables, IPI with UniProtKB:J9VW13 PMID:23415457; enables, IPI with UniProtKB:J9VW60 PMID:23415457
- CNAG_06486 (Uncharacterized protein): enables, IPI with UniProtKB:J9VQ28 PMID:23415457; enables, IPI with UniProtKB:J9VW13 PMID:23415457
- FRR1 (FK506-binding protein 1): enables, IPI with UniProtKB:J9VL81 PMID:31537789; enables, IPI with UniProtKB:O42773 PMID:31537789
- CNAG_00520 (CCHC-type domain-containing protein): enables, IPI with UniProtKB:J9VW13 (occurs in cytoplasm) PMID:23415457
- CRZ1: enables, IPI with UniProtKB:O42773 PMID:23251520
- CNAG_04609 (Argonaute): enables, IPI with UniProtKB:J9VH01 (occurs in cytoplasm) PMID:23415457; enables, IPI with UniProtKB:J9VJ75 PMID:23415457; enables, IPI with UniProtKB:J9VQ28 PMID:23415457

protein phosphatase activator activity (molecular function, GO:0072542)
- CNAG_01557: enables, IDA PMID:24520056

protein serine kinase activity (molecular function, GO:0106310)
- YPK1: enables, ISS
- HOG1 (Mitogen-activated protein kinase HOG1): enables, ISS
- CCK1 (Serine/threonine protein kinase CCK1): enables, EXP PMID:21926330
- PDK1: enables, ISS

pyridoxal phosphate binding (molecular function, GO:0030170)
- THR4: enables, ISS

quinol-cytochrome-c reductase activity (molecular function, GO:0008121)
- QCR2: enables, TAS PMID:32518190

sequence-specific DNA binding (molecular function, GO:0043565)
- HSF1: enables, ISS (occurs at SO:0001850)
- DMT5: enables, IDA PMID:32437639

steryl-beta-glucosidase activity (molecular function, GO:0050295)
- CNAG_05607 (Cytoplasmic protein): enables, IDA PMID:25361768

superoxide dismutase activity (molecular function, GO:0004784)
- SOD2: enables, IMP PMID:33567338; enables, IMP PMID:16524904; enables, IMP PMID:15643059
- SOD1: enables, IMP PMID:16524904; enables, IMP PMID:12496163

threonine synthase activity (molecular function, GO:0004795)
- THR4: enables, IGI with UniProtKB:P16120 PMID:18757810; enables, ISS

transcription coregulator activity (molecular function, GO:0003712)
- SSA1: enables, ISS

trehalose-phosphatase activity (molecular function, GO:0004805)
- TPS2 (Trehalose-6-phosphate phosphatase): enables, IMP PMID:19651856

urease activity (molecular function, GO:0009039)
- URE1 (Urease): enables, EXP PMID:23653445; enables, EXP PMID:385622

zinc ion binding (molecular function, GO:0008270)
- CNA1: enables, IDA PMID:31537789

Golgi membrane (cellular component, GO:0000139)
- CNAG_05139: located in, ISO
- GCS1: located in, ISS

P-body (cellular component, GO:0000932)
- CNAG_02810: located in, IDA (existence overlaps cellular response to stress) PMID:27611567
- VTS1: located in, IDA PMID:27611567
- CNAG_00520: located in, IDA (existence overlaps cellular response to stress) PMID:27611567
- TIF3 (Probable eukaryotic translation initiation factor 4H): located in, IDA (existence overlaps cellular response to stress) PMID:27611567

calcineurin complex (cellular component, GO:0005955)
- CNAG_00888: part of, IPI with UniProtKB:O42773 PMID:31537789
- CNA1: part of, IPI with UniProtKB:J9VL81 PMID:31537789

cell septum (cellular component, GO:0030428)
- CHS5: located in, ISS

cell tip (cellular component, GO:0051286)
- CHS5: located in, ISS

chromatin (cellular component, GO:0000785)
- CUF1: located in, IDA PMID:33567338
- HSF1: located in, IDA (coincident with SO:0001850) PMID:27866167
- CRZ1: located in, IDA (existence overlaps calcineurin-mediated signaling) PMID:28376087

chromosome (cellular component, GO:0005694)
- CLR4 (Histone-lysine N-methyltransferase, H3 lysine-9 specific): located in, ISS
- TUR1: located in, EXP PMID:39052688
- DMT5: located in, EXP PMID:31955845

cytoplasm (cellular component, GO:0005737)
- BZP4 (BZIP domain-containing transcription factor BZP4): located in, EXP PMID:31575776
- GLG1: located in, ISS; is active in, ISS
- GLC3: located in, ISS
- MET2: located in, ISS
- cipC (Virulence factor cipC): located in, ISS
- USV101 (C2H2 finger domain transcription factor USV101): located in, EXP PMID:31575776
- INO1: located in, ISS
- yap1 (AP-1-like transcription factor yap1): located in, ISS
- SOD2: located in, EXP PMID:33567338
- SOD1: located in, IDA PMID:33567338

cytosol (cellular component, GO:0005829)
- CRZ1: located in, IDA PMID:27611567
- SOD2: located in, IDA (existence overlaps response to copper ion starvation) PMID:33567338
- MAE102: located in, IDA PMID:39052688

endoplasmic reticulum lumen (cellular component, GO:0005788)
- DNJ1 (Tetratricopeptide repeat and J domain-containing co-chaperone DNJ1): located in, EXP PMID:34566931

endoplasmic reticulum membrane (cellular component, GO:0005789)
- CNE1 (Calnexin): located in, EXP PMID:34566931
- flc1 (TRP-like ion channel protein flc1): located in, ISS

eukaryotic translation initiation factor 2 complex (cellular component, GO:0005850)
- CNAG_01018: part of, ISS; part of, ISS PMID:31836389

extracellular region (cellular component, GO:0005576)
- CDA1: located in, ISS
- PQP1 (ProQSP1 protease 1): located in, NAS PMID:17233760; located in, EXP PMID:27212659
- cnap1 (Major aspartyl peptidase 1): located in, EXP PMID:27977806
- QSP1 (Quorum sensing peptide 1): located in, EXP PMID:17462010; located in, EXP PMID:27212659
- YOR1: located in, IDA PMID:36247839
- CDA3: located in, ISS
- PLB1: located in, EXP PMID:16524904; located in, EXP PMID:10749672
- LAC1: located in, EXP PMID:12581355; located in, EXP PMID:11500433
- LAC2: located in, EXP PMID:11500433
- CPL1: located in, IMP PMID:35896747
- CDA2: located in, IDA PMID:22354955

extracellular vesicle (cellular component, GO:1903561)
- YOR1: located in, HDA PMID:34377375

fungal-type cell wall (cellular component, GO:0009277)
- CDA1: located in, ISS
- CDA3: located in, ISS
- CDA2: located in, IDA PMID:22354955

glycogen granule (cellular component, GO:0042587)
- GSY1: located in, ISS

membrane (cellular component, GO:0016020)
- EGC1: located in, EXP PMID:22072709

mitochondrial inner membrane (cellular component, GO:0005743)
- QCR2: located in, ISS

mitochondrial intermembrane space (cellular component, GO:0005758)
- CCP1: located in, ISS

mitochondrial matrix (cellular component, GO:0005759)
- MAE102: located in, EXP PMID:39052688
- CCP1: located in, ISS

mitochondrial membrane (cellular component, GO:0031966)
- ATM1: located in, IDA PMID:29089435; located in, IDA PMID:29420779

mitochondrion (cellular component, GO:0005739)
- MAE102: located in, IDA PMID:39052688
- MRJ1: located in, IDA PMID:32518190
- SOD2: located in, IDA PMID:33567338
- SOD1: located in, IDA PMID:33567338

nucleus (cellular component, GO:0005634)
- CNAG_03366 (C2H2-type domain-containing protein): located in, IDA PMID:28898238
- BZP4: located in, EXP PMID:31575776
- CLR4: located in, ISS
- UHF1: located in, IC PMID:31955845
- MBS1 (Transcription factor MBS1): located in, EXP PMID:31575776
- CQS2 (C2H2-type transcription factor CQS2): located in, EXP PMID:32956370
- MAE102: located in, EXP PMID:39052688; located in, IDA PMID:39052688
- CUF1: located in, EXP PMID:21489137; located in, IDA PMID:33567338
- GAT201 (GATA-type transcription factor 201): located in, EXP PMID:21402362
- LIV4 (DNA-binding protein LIV4): located in, ISS
- TUR1: located in, IDA PMID:39052688
- SSA1: located in, ISS
- NRG1 (Transcriptional regulator NRG1): located in, EXP PMID:32956370
- HSF1: located in, IC
- LIV3 (Transcription factor LIV3): located in, EXP PMID:32956370
- CNAG_06919 (rRNA 2'-O-methyltransferase fibrillarin): located in, IDA PMID:24520056
- DMT5: located in, IC PMID:31955845
- USV101: located in, EXP PMID:31575776
- CRZ1: located in, IDA PMID:24520056; located in, IDA (existence overlaps cellular response to stress) PMID:27611567; located in, IDA PMID:21487010
- yap1: located in, ISS
- SWI6 (Chromatin-associated protein SWI6): located in, ISS

perinuclear endoplasmic reticulum (cellular component, GO:0097038)
- FKS1: located in, IDA PMID:31266771
- CNAG_03315 (GTP-binding protein rhoA): located in, IDA PMID:31266771

peroxisomal matrix (cellular component, GO:0005782)
- DAO3: located in, ISS

plasma membrane (cellular component, GO:0005886)
- CDA1: located in, EXP PMID:30459196; located in, ISS
- ITR3A: located in, ISS
- MDR1: located in, EXP PMID:25630649
- MID1: located in, IDA PMID:23175710
- CCH1: located in, IDA PMID:18503003
- CHS3: located in, EXP PMID:25970403
- FKS1: located in, IDA PMID:31266771; located in, ISS
- GOE1: located in, IDA PMID:38743622
- ITR3: located in, ISS
- ITR1: located in, ISS
- CDA3: located in, ISS
- PLB1: located in, EXP PMID:16524904
- CCK1: located in, EXP PMID:21926330
- CNAG_03315: located in, IDA PMID:31266771
- CSR2: located in, IC PMID:16278457
- AFR2: located in, EXP PMID:25630649
- ITR2: located in, ISS
- CDA2: located in, IDA PMID:22354955
- AFR1: located in, EXP PMID:25630649
- ITR3B: located in, ISS
- SOD1: located in, EXP PMID:16524904

plasma membrane raft (cellular component, GO:0044853)
- SOD1: located in, IDA PMID:16524904

respiratory chain complex III (cellular component, GO:0045275)
- QCR2: part of, TAS PMID:32518190

vacuolar membrane (cellular component, GO:0005774)
- VCX1: located in, IDA PMID:20889719
- PMC1: located in, ISS

vacuole (cellular component, GO:0005773)
- GLG1: located in, ISS

voltage-gated calcium channel complex (cellular component, GO:0005891)
- MID1: part of, IDA PMID:20123986
- CCH1: part of, IDA PMID:20123986
